Organism: Homo sapiens
Source: Harmonizome dataset PFOCR Pathway Figure Associations 2024
Set type: pathway
Association: protein-pathway associations extracted from figures in published literature
Measurement: association by literature curation

Genes (9):
- ARF1 (ARF GTPase 1)
- ARF6 (ARF GTPase 6)
- DAB2IP (DAB2 interacting protein)
- EGFR (epidermal growth factor receptor)
- IQGAP1 (IQ motif containing GTPase activating protein 1)
- LAPTM4B (lysosomal protein transmembrane 4 beta)
- MAP4 (microtubule associated protein 4)
- NEDD4 (NEDD4 E3 ubiquitin protein ligase)
- PTEN (phosphatase and tensin homolog)

Gene set: PMC10526805__F2
Phosphoinositide Signaling by Scaffolds at Cytoplasmic Membranes (Pathway Figure Optical Character Recognition, )
Study: PMC10526805
Link: https://pfocr.wikipathways.org/figures/PMC10526805__F2.html
